Organism: Homo sapiens
Source: MSigDB 2026.2.Hs, GO biological process

Members (5):
- SLCO3A1 (solute carrier organic anion transporter family member 3A1)
- SLC7A5 (solute carrier family 7 member 5)
- SLC3A2 (solute carrier family 3 member 2)
- SLC43A2 (solute carrier family 43 member 2)
- SLC16A10 (solute carrier family 16 member 10)

Gene set: GOBP_PHENYLALANINE_TRANSPORT
phenylalanine transport
Exact source: GO:0015823
